GO term: ethanolaminephosphotransferase activity
Species: Macaca mulatta
Database: Gene Ontology annotations
Description: Catalysis of the reaction: CDP-ethanolamine + 1,2-diacylglycerol = CMP + a phosphatidylethanolamine.
Identifier: GO:0004307
Parent terms: is a CDP-alcohol phosphatidyltransferase activity
Aspect: molecular function
Evidence codes: IBA biological aspect of ancestor; IEA electronic annotation

Genes annotated directly (2):
- CEPT1 (choline/ethanolamine phosphotransferase 1): enables, IEA; IBA
- SELENOI (selenoprotein I): enables, IEA
